# glycerol metabolic process

Organism: Drosophila melanogaster
Source: Gene Ontology annotations
Aspect: biological process
Evidence codes: IBA biological aspect of ancestor; IEA electronic annotation

The chemical reactions and pathways involving glycerol, 1,2,3-propanetriol, a sweet, hygroscopic, viscous liquid, widely distributed in nature as a constituent of many lipids.

Genes annotated directly (3):
- CG1271 (uncharacterized protein): involved in, IBA
- Gk1 (Glycerol kinase 1): involved in, IBA
- Gk2 (Glycerol kinase 2): involved in, IBA

Genes annotated directly: involved in, IEA (5):
CG11619, CG18135, CG9394, CG3942, CG2818

Further genes annotated to more specific terms (3):
CG5567, Pepck1, Pepck2

Identifier: GO:0006071
Synonyms: glycerol metabolism
Parent terms: is a carbohydrate metabolic process; is a polyol metabolic process
Child terms with annotated genes: glycerol biosynthetic process (3); glycerol catabolic process (2)
